Relations of Homo sapiens CALCR in curated interaction databases, through Pathway Commons

CALCR interacts with APOB (BioGRID) [PMID 12397072]; CALCA (BIND) [PMID 15155765]; CALM1 (BIND) [PMID 15670850]; CALM2 (BIND/IntAct) [PMID 15670850]; CALM3 (BIND) [PMID 15670850]; FLNA (HPRD) [PMID 12531889]; GNAS (IntAct) [PMID 28437792]; GNB1 (IntAct) [PMID 28437792]; GNG2 (IntAct) [PMID 28437792]; GPRASP1 (BIND/IntAct/BioGRID) [PMID 15086532]; GPRASP2 (BIND/IntAct/BioGRID/HPRD) [PMID 15086532]; HSF2 (IntAct) [PMID 25036637]; LRP1 (BioGRID) [PMID 12821648]; MBL2 (HPRD) [PMID 11560994]; MLF1 (IntAct) [PMID 25036637]; MLF2 (IntAct) [PMID 25036637]; NUDC (IntAct) [PMID 25036637]; NUDCD3 (IntAct) [PMID 25036637]; RAMP1 (HPRD) [PMID 10385705]; RAMP3 (HPRD) [PMID 10385705]; SQSTM1 (BioGRID) [PMID 29507222]; THBS1 (BioGRID) [PMID 12147682].
CALCR is in a complex with RAMP1 (IntAct) [PMID 14681455]; RAMP2 (IntAct) [PMID 14681455]; RAMP3 (IntAct) [PMID 14681455].